# Developmental absence of tooth

Organism: Homo sapiens
Source: Enrichr library DisGeNET
Set type: genes associated with a disease
Resource: https://www.disgenet.org

Genes (14):
NECTIN1, EDAR, IRX5, MSX1, EDA, EDARADD, IFT122, FGF8, LTBP3, FLNA, PAX9, FGFR1, WNT10A, TGFA
